Phenotype: aneuploidy: increased
Species: Saccharomyces cerevisiae S288C
Database: Saccharomyces Genome Database phenotype annotations
Description: The gain or loss of a chromosome, so that the cell has a number of chromosomes that is not a multiple of the usual complement. Aneuploidy may also be partial, affecting a large segment of a chromosome that is lost or translocated to a different chromosome.

Genes whose perturbation gives this phenotype (7):
- HAC1 (transcription factor HAC1): null, classical genetics, independently generated SK1 haploid null mutants gained an extra copy of ChrX, and one also gained a PMID:40846641; null, homozygous diploid, independently generated null mutants either lack one copy of ChrV, or lost ChrVIII and gained ChrII  PMID:40846641
- IPL1 (aurora kinase): conditional, classical genetics, elevated temperature (37°C), mutant cells gain extra copies of chromosome II and III (aneuploidy) while others increase in ploidy PMID:8293973
- IRE1 (bifunctional endoribonuclease/protein kinase IRE1): null, classical genetics, three independently generated SK1 haploid null mutants gained an extra copy of ChrX, and one also ga PMID:40846641; null, homozygous diploid, independently generated null mutants lack one copy of ChrV, and one gained an extra copy of ChrX in  PMID:40846641; reduction of function, homozygous diploid, both independently generated mutants lacking the conserved core region of the ER-luminal domain (cLD PMID:40846641
- SLX5 (SUMO-targeted ubiquitin ligase complex subunit SLX5): null, classical genetics, whole chromosome aneuploidy PMID:23785440
- SLX8 (SUMO-targeted ubiquitin ligase complex subunit SLX8): null, classical genetics, whole chromosome aneuploidy PMID:23785440
- SWC4 (Swc4p): null, classical genetics, most cells contain either 2C or 4C DNA content, and a small fraction contain <1C DNA content; underg PMID:37230009
- ULP2 (SUMO protease ULP2): null, classical genetics, chromosomal aneuploidy develops, indicating a requirement for SUMO protease activity to maintain eup PMID:27585592; null, classical genetics, chromosomal aneuploidy develops rapidly, and results in duplication of ChrI and ChrXII PMID:27585592; null, classical genetics, mutant gains transient disomy for ChrI and ChrXII, reverting back to euploidy after many generations PMID:30575729
